SOHLH1 (spermatogenesis and oogenesis specific basic helix-loop-helix 1)
Homo sapiens, ChEA3 tissue library, prostate

Content: genes co-expressed with the factor in samples of this tissue

Co-expressed genes (300):
TUBA3C, NXF3, TKTL1, H2BC1, FATE1, PRM2, DEFB119, PRM1, DEFB123, TRPC5OS, TBX22, MAGEB1, NR5A1, SYCN, DPEP1, H2AC1, MMD2, DMRT1, PRND, SSTR3, CST9L, GATA4, SERPINA5, EPPIN-WFDC6, RTL9,
OOSP2, PHF24, DCAF8L2, TKTL2, SNX33P1, BOD1L2, TMEM229A, DDX4, AKAP4, APOA1, CLEC12B, SPATA8, HDGFL1, WT1, DHH, SMCP, HSD17B3, LAMC3, DCAF12L1, FAM236A, SUSD3, KIAA1210, ACTL7B, ACE2, HSF5,
H3-4, GATA5, H2BC2P, WFDC6, RNF17, PASD1, MBNL3, ACTL9, ZNRF4, IRGC, LLNLF-136C3.1, TCEAL6, H4C6, TNP1, VSIG1, SUPT20HL2, INHA, REEP1, C16orf82, DCAF4L2, H1-6, ILDR2, SOX3, PRPS2, CT47A1,
CETN1, LUZP4, ACTRT2, ISYNA1, UTF1, NPTX2, DPEP3, ANKRD63, SLC52A3, MMP15, MRO, RNASE1, GLUD2, C18orf63, CAND2, GSTA2, DCAF12L2, MAGEB16, CCDC42, PLXNC1, MAGEB3, PHF7, KEL, ERBB4, MYO7A,
ACTL7A, CHODL, NDRG4, GPC5, ANKRD7, DCAF4L1, CT47A6, TMX4, AMHR2, TCEAL5, CHST3, AQP5, CDH23, PTGDS, KCNH2, GSC2, FBLN2, FRMPD1, ANHX, CHPF, WNK3, TGIF2LY, AMH, GPRC5B, ZNF444P1,
FBXO21, MAGEB2, STAR, ZNF536, REG3G, MAGEA1, KCNK13, ZPBP, RP5-862P8.2, FAM133A, WIPF3, DAZL, CT47B1, MAGEB4, ADAD1, PEX5, HS6ST1, SLAIN1, GSTA1, GPR37, CYP11A1, DUSP15, TTYH2, ABCD1, LELP1,
SPO11, C19orf84, CHRNA4, GAMT, PNMA3, SLC25A10, CITED1, PDXP, SMKR1, SPOCK2, REPIN1, PIWIL2, TIMELESS, TAF7L, POLD2, HOXC12, CILP, SLC44A2, MEX3B, NUDT8, AC004381.6, TUBA3E, TRIM71, TAFA4, MESP2,
LYZL6, PODXL2, FZD9, CMTM2, ACSBG2, TMEM97, GAS2L1, WNT8B, REEP6, TTLL12, LYZL1, MAGEA3, PFKM, BCAP31P2, RP11-475C16.1, GRIN2C, RCC1L, CCDC177, AIF1L, GCHFR, ATP5MF-PTCD1, IFNL3P1, MARK2P17, PYCR1, TUBA3D,
MAGEA6, ECHS1, ACO2, PHGDH, PLCD1, ECHDC3, ADCK2, CKB, SAGE1, HCN4, CDIP1, PCCB, RP11-21I4.3, PGLYRP2, AP1S1, SMIM45, PGK2, FGF21, HBQ1, CBX2, ACY1, IGSF11, LONP1, ATP5F1B, FUOM,
ZNF711, SLC7A1, WNT10B, EFNA2, PRPS1, RP11-402P6.9, PDK3, MAGEA2B, ABCB6, SNTA1, MED15P4, CTD-2008P7.6, ELAVL1, DUX4L35, DDT, PTPA, SNAPC2, SSX4, SSX4B, PRMT6, CERS1, ELK1, ACAD9, SLC25A11, ALG1L15P,
PLK5, PPFIA3, ALOX15, CELSR2, NEIL2, CENPM, KLHDC3, RP11-328P23.2, FMC1-LUC7L2, FBXO47, RP11-598D12.4, UQCRFS1, MAGEA2, MID1IP1, GPI, KLHL15, F12, QRICH2, SERPINF1, FAM53C, GGCT, MEPCE, DUSP9, AIFM1, SCAP,
RPA1, ISOC2, KLRG2, CLDN11, AFF2, RDM1, PACSIN1, PRDX2, SLC39A3, NUP210, YIF1B, USP5, CSAG1, CHPT1, CENPH, SYCE2, MAPK1, FADS2, ALDH1B1, LRFN2, ZNF280B, NIPSNAP1, NALF2, CLUH, CSDC2
